PMC5192315 F2
Homo sapiens, Enrichr library PFOCR Pathways 2023

Study: PMC5192315
Set type: genes read from a pathway figure of a published paper
Resource: https://pfocr.wikipathways.org/

Genes (11):
ECSIT, IRAK1, IRAK2, IRAK4, MYD88, RELA, TIRAP, TLR2, TLR4, TOLLIP, TRAF6
